Leukocyte receptor tyrosine kinase (LTK)
Therapeutic Target Database, literature-reported target

Gene: LTK
Synonyms: TYK1; Protein tyrosine kinase 1; Leukocyte tyrosine kinase receptor
Class: Kinase
EC number: EC 2.7.10.1
Function: The exact function of this protein is not known. Studies with chimeric proteins (replacing its extracellular region with that of several known growth factor receptors, such as EGFR and CSFIR) demonstrate its ability to promote growth and specifically neurite outgrowth, and cell survival. Signaling appears to involve the PI3 kinase pathway. Involved in regulation of the secretory pathway involving endoplasmic reticulum (ER) export sites (ERESs) and ER to Golgi transport. Receptor with a tyrosine-protein kinase activity.

Drugs by highest clinical status
Investigative: PMID24432909C8e (inhibitor)
